Organism: Homo sapiens
Source: ChEA3 tissue library, ovary
Content: genes co-expressed with the factor in samples of this tissue

Co-expressed genes (300):
LFNG, MUC5B, PRDM16, MLC1, PFKL, RIPOR3, PLEKHF1, MGAT3, FLG, LMX1B, LCNL1, ZSWIM4, PLXNA1, LRFN3, TCHH, LMTK1, PTGER1, SUSD2, COL6A2, ITGB4, ALG12, INF2, ZNF513, PRDM15, SH3TC1,
ANP32CP, PAK6, DSPP, SLC12A7, ESPN, CHFR, TNFRSF25, XXCOS-LUCA11.5, OVOL3, RFX1, LRP3, SLC34A3, DOK7, CLIP3, NCOR2, TMEM175, CLDN3, TMEM255B, SCNN1D, MICALL2, PVALEF, MGRN1, KCNT1, DGKQ, RBBP8NL,
ADRA2C, TNP2, IL4I1, CRIPAK, DTX2P1, ELOA3P, SLC6A8, RASAL3, LAMA5, PALM3, CARMIL2, KCNJ12, AQP12B, VEGFB, RNF152P1, RP11-210L7.1, TSSK1B, TMEM129, COL6A1, BRD4, SLC2A6, MCF2L, SNX21, FSCN2, FBLN2,
GATD3, WFS1, CEL, MOB2, FZD10, LTC4S, AKT1, ZIC1, KLF2P3, ACTG1P3, EMC10, AC017028.1, DGKZ, DENND4B, JAG2, SLC25A47P1, RUNX1, TAS1R1, D2HGDH, CBFA2T3, TNFRSF4, PLXNB3, GAK, ADAM8, SECTM1,
GPR146, TRIM46, ESCO1, UCK1, DBNL, INTS1, TTYH3, ANKRD20A11P, RABGGTA, ZNF628, LRPAP1, CICP14, SACK1F, ATN1, LRRC71, CYP26C1, GMPPB, ADGRL1, ADRA2A, ZNF316, EFEMP2, GALNT17, CTDSP1, BRF1, TPO,
QTRT1, RP11-346C16.2, H2AC18, H4C14, DNAJC5, ZMIZ2, PLEKHG5, EEF1DP1, SLC26A1, CACNA2D2, FOXK1, MIMS3P, PTGDS, TMEM201, NPEPL1, RILPL1, RP11-680G24.4, RPS6KB2, KMT2B, ZNF568, NCDN, RENBP, ULK1, CYP2D8P, RPS5P3,
HCFC1, MIB2, ZSCAN25, CUX2, BRME1, NFATC1, PNMA6A, P2RY2, CC2D1A, DMWD, TNFRSF14, PEPD, PASK, PEX10, MANF, TMEM150B, IGLV4-69, LBX2, NOTCH1, UBAP1L, AC083899.1, MED16, SNX8, PPP1R12C, PKN1,
BCL2L1, TSPEAR, CTD-2105E13.6, HSPB7, MTNR1A, MTG1, KLHL25, ZBTB45, ACVR1B, MED26, ALG1L11P, MYO9B, ZDHHC19, C1orf159, SCRN2, LCN8, SDHAP2, DRD4, ZBTB48, PRIMA1, RNF44, DIP2A, RNH1, PTPRU, ARVCF,
COL9A3, ABTB1, TSPAN32, SYCE1, AC012362.3, CELSR1, JMJD7-PLA2G4B, MINDY1, RP4-800M22.2, ZNF341, HBA1, DIPK1C, WFDC2, ABHD16B, ARHGAP4, IDUA, MC1R, ICOSLG, RP1-203P18.1, RBM38, PLCH2, RPTOR, AMDHD2, GTPBP6, CXXC1,
RP11-93O14.1, PGGHG, PML, TRMT61A, GLI4, TBCD, ARFRP1, H4C16, FBRSL1, OSBPL7, SETD1B, ANO9, AC090958.1, CHERP, CH507-9B2.1, VPS51, RP11-603B24.2, THAP8, TNK2, ZNF324, EXD3, UNC5B, ABHD17AP4, RASA4, TBC1D22A,
FAM174C, MN1, SLC6A10P, LHB, EIF3FP1, MYRF, PRM3, AGRN, RPL19P11, RP11-344L21.1, FNDC9, TBC1D10C, MLNR, TAS1R3, CFAP157, AANAT, TESK1, DENND1C, MRI1, IRAK1, CBY3, MTCYBP18, AC139712.2, RTEL1-TNFRSF6B, ASPSCR1,
RHBDF1, FZR1, PDE9A, AC127070.1, EPS8L1, ANAPC5, MNT, POU4F2, CD276, DDX12P, PACS2, RAMP1, PHRF1, AVPR2, CCDC71, LIMS2, RNASE10, USP17L13, RAI1, SLC19A1, OBSCN, UTP3, SYS1, WNK2, CH507-9B2.5

Transcription factor: RUNX3 (RUNX family transcription factor 3)
